chemotaxis
Dictyostelium discoideum, Gene Ontology annotations

The directed movement of a motile cell or organism, or the directed growth of a cell guided by a specific chemical concentration gradient. Movement may be towards a higher concentration (positive chemotaxis) or towards a lower concentration (negative chemotaxis).

Identifier: GO:0006935
Synonyms: taxis in response to chemical stimulus
Parent terms: is a taxis; part of response to chemical
Child terms with annotated genes: chemotaxis to arachidonate (1); chemotaxis to folate (26); chemotaxis to cAMP (102); positive chemotaxis (1); negative chemotaxis (5)
Aspect: biological process
Evidence codes: IBA biological aspect of ancestor; IEA electronic annotation; IGI genetic interaction; IMP mutant phenotype; TAS traceable author statement

Genes annotated directly (64):
- abcB1 (ABC transporter B family protein): acts upstream of or within, IMP PMID:16234315
- abcB7 (ABC transporter B family protein): acts upstream of or within, IMP PMID:16234315
- abcE1 (4Fe-4S ferredoxin, iron-sulfur binding domain-containing protein): acts upstream of or within, IMP PMID:16234315
- act1 (hypothetical protein): involved in, TAS PMID:15726806
- act10 (hypothetical protein): involved in, TAS PMID:15726806
- act11 (hypothetical protein): involved in, TAS PMID:15726806
- act12 (hypothetical protein): involved in, TAS PMID:15726806
- act13 (hypothetical protein): involved in, TAS PMID:15726806
- act14 (hypothetical protein): involved in, TAS PMID:15726806
- act15 (hypothetical protein): involved in, TAS PMID:15726806
- act16 (hypothetical protein): involved in, TAS PMID:15726806
- act19 (hypothetical protein): involved in, TAS PMID:15726806
- act2 (hypothetical protein): involved in, TAS PMID:15726806
- act20 (hypothetical protein): involved in, TAS PMID:15726806
- act21 (hypothetical protein): involved in, TAS PMID:15726806
- act4 (hypothetical protein): involved in, TAS PMID:15726806
- act5 (hypothetical protein): involved in, TAS PMID:15726806
- act6 (hypothetical protein): involved in, TAS PMID:15726806
- act7 (hypothetical protein): involved in, TAS PMID:15726806
- act8 (hypothetical protein): involved in, TAS PMID:15726806
- act9 (hypothetical protein): involved in, TAS PMID:15726806
- amiB (hypothetical protein): acts upstream of or within, IMP PMID:10651904
- carA-1 (G-protein-coupled receptor): involved in, IMP PMID:15507682; IGI with carC PMID:9578623
- carA-2 (G-protein-coupled receptor): involved in, IMP PMID:15507682; IGI with carC PMID:9578623
- carC (G-protein-coupled receptor): involved in, IGI with UniProtKB:P13773 PMID:9578623
- culA (cullin A): acts upstream of or within, IMP PMID:11390363
- dagA (PH domain-containing protein): involved in, IMP PMID:15668169; IMP PMID:9778249
- DAip1 (WD40 repeat-containing protein): acts upstream of or within, IMP PMID:10427097
- DDB_G0272368 (hypothetical protein): acts upstream of or within, IMP PMID:22809629
- DDB_G0281669 (hypothetical protein): acts upstream of or within, IMP PMID:22307974
- DDB_G0292988 (hypothetical protein): acts upstream of or within, IMP PMID:16234315 | involved in, IBA
- dimA (hypothetical protein): acts upstream of or within, IMP PMID:16234315
- gcA (guanylyl cyclase): acts upstream of or within, TAS PMID:15473840; IGI with sgcA PMID:18073238
- gpaA (G-protein subunit alpha 1): involved in, IEA
- gpaB (G-protein subunit alpha 2): acts upstream of or within, IMP PMID:15715993
- gpaD (G-protein subunit alpha 4): acts upstream of or within, TAS PMID:15473840 | involved in, IEA
- gpaE (G-protein subunit alpha 5): involved in, IEA
- gpaF (G-protein subunit alpha 6): involved in, IEA
- gxcA (IQ calmodulin-binding domain-containing protein): acts upstream of or within, IMP PMID:15470506
- hd (Huntingtin family protein): acts upstream of or within, IMP PMID:25149514
- iplA (Ca2+ channel): acts upstream of or within, IMP (part of response to calcium ion) PMID:22375061
- limB (LIM-type zinc finger-containing protein): acts upstream of or within, IMP PMID:10749929
- mhcA (myosin II heavy chain): involved in, IMP PMID:16926192
- mhkA (Alpha kinase family protein): acts upstream of or within, IMP (part of response to calcium ion) PMID:22899719
- mhkC (Alpha kinase family protein): acts upstream of or within, IMP (part of response to calcium ion) PMID:22899719
- nhe1 (Na-H exchanger): acts upstream of or within, IMP PMID:25149514
- pakA (PAKA subfamily protein kinase): acts upstream of or within, IMP PMID:10545500
- phg2 (ARK family protein kinase): acts upstream of or within, IMP PMID:17371831
- piaA (cytosolic regulator of adenylate cyclase): acts upstream of or within, IMP PMID:9389653
- pikA (phosphatidylinositol-4,5-diphosphate 3-kinase): acts upstream of or within, IMP PMID:16267269
- pikB (phosphatidylinositol-4,5-diphosphate 3-kinase): acts upstream of or within, IMP PMID:16267269
- pten (3-phosphatidylinositol 3-phosphatase): acts upstream of or within, IMP PMID:17623773
- racB (Rho GTPase): acts upstream of or within, IMP PMID:15470506
- racC (Rho GTPase): acts upstream of or within, IMP PMID:16968699
- rapA (Ras GTPase): acts upstream of or within, IMP PMID:17371831
- rasD (Ras GTPase): acts upstream of or within, IMP PMID:2885843
- secG (Arf guanyl-nucleotide exchange factor): acts upstream of or within, IMP PMID:20186335
- sgcA (guanylyl cyclase): acts upstream of or within, IMP PMID:16790492; IGI with gcA PMID:18073238
- sglA (S1P lyase): acts upstream of or within, IMP PMID:15476260
- shkA (SH2 domain-containing protein): acts upstream of or within, IMP PMID:11274054
- spkA-1 (ARK family protein kinase): acts upstream of or within, IMP PMID:14593072
- spkA-2 (ARK family protein kinase): acts upstream of or within, IMP PMID:14593072
- yakA (DYRK family protein kinase): acts upstream of or within, TAS PMID:15473840
- yelA (initiation factor eIF-4 gamma middle domain-containing protein): acts upstream of or within, IMP PMID:16234315

Genes annotated directly: involved in, IBA (9):
alyL, DDB_G0293176, DDB_G0282119, DDB_G0270774, DDB_G0279575, DDB_G0279573, DDB_G0267602, DDB_G0278215, DDB_G0275303

Further genes annotated to more specific terms (104):
- DDB_G0270932 (Ras GTPase domain-containing protein)
- smkA (EVH1 domain-containing protein)
- pikD (phosphatidylinositol 4-kinase)
- gacG (RhoGAP domain-containing protein)
- gtaC (GATA zinc finger domain-containing protein 3)
- psrA (protein phosphatase 2A regulatory subunit)
- Dd5P3 (inositol 5-phosphatase)
- pdkB (PDK1 family protein kinase)
- ampA (adhesion modulation protein A)
- pkgB (SGK family protein kinase)
- ctxA (actin binding protein)
- racE (Rho GTPase)
- DDB_G0276969 (hypothetical protein)
- DDB_G0281803 (SAP DNA-binding domain-containing protein)
- gacH (RhoGAP domain-containing protein)
- mip1-1 (MEK1 interacting protein 1)
- pakD (PAKA subfamily protein kinase)
- myoK (class I myosin)
- pakC (PAKA subfamily protein kinase)
- abiA (component of SCAR regulatory complex)
- DDB_G0288977 (IQGAP-related protein)
- rasG (Ras GTPase)
- gapA (IQGAP-related protein)
- gxcT (C2H2-type zinc finger-containing protein)
- mip1-2 (MEK1 interacting protein 1)
- dhkI-1 (HisK family protein kinase)
- elmoE (engulfment and cell motility ELM family protein)
- DDB_G0271676 (Cdc15/Fes/CIP4 domain-containing protein)
- DDB_G0287875 (ras association domain-containing protein)
- myoF (class I myosin)
- krsB (MST subfamily kinase)
- rgaA (IQGAP-related protein)
- migA (BTB/POZ domain-containing protein)
- gpgA (G-protein subunit gamma)
- scrA (hypothetical protein)
- DDB_G0292622 (hypothetical protein)
- lst8 (WD40 repeat-containing protein)
- arpB (actin related protein 2)
- DDB_G0267588 (hypothetical protein)
- myoG (unconventional myosin heavy chain)
- gskA (GSK family protein kinase)
- pkbA (AKT family protein kinase)
- pkaC (PKA family protein kinase)
- mekA (MAP kinase kinase)
- DDB_G0293544 (centrosomal protein 248 kDa)
- vasP (vasodilator-stimulated phosphoprotein)
- wipA (WH2 domain-containing protein)
- gefM (Ras guanine nucleotide exchange factor)
- fttB (hypothetical protein)
- pakE (PAKL subfamily protein kinase)
- limD1 (LIM-type zinc finger-containing protein)
- gefH (Ras guanine nucleotide exchange factor)
- DDB_G0282055 (C2 domain-containing protein)
- myoE (class I myosin)
- DDB_G0293012 (CHR group protein)
- stlA (beta-ketoacyl synthase family protein)
- DDB_G0284065 (RapGAP/RanGAP domain-containing protein)
- ctxB (cortexillin II)
- DDB_G0272811 (WASP-related protein)
- DDB_G0271086 (hypothetical protein)
- aprA (PhoPQ-activated pathogenicity-related protein)
- limE (LIM-type zinc finger-containing protein)
- gpbA (G protein b)
- phlp1 (phosducin-like protein)
- DDB_G0293044 (hypothetical protein)
- DDB_G0281639 (GTP-binding protein)
- DDB_G0294557 (hypothetical protein)
- DDB_G0292036 (hypothetical protein)
- lrrA (leucine-rich repeat-containing protein)
- DDB_G0272038 (vacuolar sorting protein 9 domain-containing protein)
- Dd5P2 (inositol 5-phosphatase)
- pldB (phospholipase D1)
- rac1B (Rho GTPase)
- lvsE (BEACH domain-containing protein)
- DDB_G0284171 (CHR group protein)
- erkA (ERK subfamily protein kinase)
- pdeD (beta-lactamase domain-containing protein)
- erkB (ERK subfamily protein kinase)
- proC (profilin III)
- cln5 (hypothetical protein)
- rasC (Ras GTPase)
- mpl1 (leucine-rich repeat-containing protein)
- myoB (class I myosin)
- gefA (Ras guanine nucleotide exchange factor)
- DG1091 (tetratricopeptide-like helical domain-containing protein)
- DG1105 (armadillo-like helical domain-containing protein)
- plaA (calcium-independent PLA2)
- tsuA (ULK family protein kinase)
- nae1 (NEDD8-activating enzyme E1 regulatory subunit)
- myoA (class I myosin)
- atg1 (ULK family protein kinase)
- myoD (class I myosin)
- pdkA (PDK1 family protein kinase)
- grlE (G-protein-coupled receptor family 3 protein 5)
- eppA (Erk2-dependent phosphoprotein)
- Dd5P1 (inositol 5-phosphatase)
- zizB (DOCK family protein)
- DDB_G0274695 (Cdc15/Fes/CIP4 domain-containing protein)
- DDB_G0271806 (RapGAP/RanGAP domain-containing protein)
- paxB (hypothetical protein)
- abpC (actin binding protein)
- grlL (G-protein-coupled receptor family 3 protein 11)
- adprt1A (NAD+ ADP-ribosyltransferase)
- DDB_G0285927 (aminoadipate-semialdehyde dehydrogenase-phosphopantetheinyl transferase)
